# oculocutaneous albinism type IB

Organism: Xenopus tropicalis
Source: Alliance of Genome Resources disease annotations
Evidence codes: IEA electronic annotation

An oculocutaneous albinism that has material basis in an autosomal recessive hypomorphic mutation of TYR on chromosome 11q14.3 with retention of some residual protein activity.

Associated genes (1):
- tyr (tyrosinase): implicated via orthology, IEA based on TYR (Hsa)

Identifier: DOID:0070095
Synonyms: albinism, yellow mutant type; OCA1B; oculocutaneous albinism type 1B; yellow albinism
Parent terms: is a digenic disease; is a Oculocutaneous Albinism Type I, Temperature-Sensitive
